# marginal zone B cell differentiation (GO:0002315)

Organism: Mus musculus
Source: miEAA, GO Annotations indirect mature

microRNAs (18):
- mmu-let-7b-5p
- mmu-miR-124-5p
- mmu-miR-129-5p
- mmu-miR-129b-5p
- mmu-miR-136-5p
- mmu-miR-149-5p
- mmu-miR-1929-5p
- mmu-miR-1958
- mmu-miR-23a-3p
- mmu-miR-26a-5p
- mmu-miR-29b-3p
- mmu-miR-324-3p
- mmu-miR-34a-3p
- mmu-miR-34a-5p
- mmu-miR-6951-3p
- mmu-miR-7116-3p
- mmu-miR-873a-5p
- mmu-miR-9-5p
